abolished mitophagy
Schizosaccharomyces pombe, PomBase single-locus phenotype annotations

A cellular process phenotype in which mitophagy does not occur.

Identifier: FYPO:0000499
Synonyms: abolished autophagy of mitochondrion; absent mitophagy; mitophagy abolished
Parent terms: is a abnormal mitophagy
Child terms with annotated genes: abolished mitophagy during nitrogen starvation (2)

Genes whose perturbation gives this phenotype (3):
- atg43 (mitophagy receptor Atg43): atg43-1 (partial_nucleotide_deletion, Not assayed or wild type, Western blot assay) PMID:35820914
- lon1 (Lon protease): lon1delta (deletion, Western blot assay) PMID:35820914
- yta12 (m-AAA protease Yta12): yta12delta (deletion, Western blot assay) PMID:35820914

Further genes annotated to more specific terms (1):
atg44
